Organism: Homo sapiens
Source: ChEA3 tissue library, colon
Content: genes co-expressed with the factor in samples of this tissue

Co-expressed genes (300):
SRGNP1, GALP, RP11-213G2.5, RP11-332G1.1, RAB9AP4, XKRYP6, RP11-90P16.1, CDY17P, PUDPP3, YBX1P9, OFD1P11Y, BIRC8, RP11-345P4.11, PGAM4P1, RP11-2G1.2, OR4G3P, CDY2B, CTD-2535P7.1, RP11-692E14.1, PPIAP17, OR2J1, RP11-216N14.10, CDY2A, OR9R1P, CICP13,
ZCCHC13, AC007322.1, RP11-498E11.2, CDY1, RAB9AP2, OFD1P5Y, KYNUP3, RP11-66C24.1, CTD-2535P7.2, RP11-294C11.7, YR211F11.2, RP11-554D14.5, SSMEM1, RP11-1K3.1, OR56A7P, KRT18P49, RP5-1068H6.1, MSGN1, AC127383.1, OR1N1, OR9G2P, PRAMEF27, TRIM60P13, RP11-758I14.2, RP11-349A22.2,
RP11-502M1.1, MGAT2P1, RP11-459D20.1, GOLGA6L11P, RP11-242C24.3, LCE3D, TMPOP1, RP11-569D9.5, RP11-606P2.1, SFTA3, AADACL4, RP11-216P16.7, CTD-2311A18.1, RPL12P36, IQCF2, CTD-2183H9.7, ADAM24P, OR10Q1, RP11-54J7.2, GAPDHP17, XXBAC-BPG111L9.8, RARRES2P5, HNRNPA1P63, CDY22P, MAGEB4,
RP11-108M12.2, FAM197Y7, ELOCP30, TSPY11P, CDX4, OR11H12, ZNF886P, KRTAP1-4, OSBPL9P4, OR5W2, OR4B1, RP11-266L9.3, RP11-666A1.7, IGLVIV-59, RP11-640I15.2, AC002523.1, XXBAC-B33L19.15, MOGAT1, RP11-790J24.2, MSRB1P1, CYP2A13, RP11-513D4.1, MTCO2P4, RP11-348A7.1, NTF6G,
MTND2P19, CICP1, OFD1P13Y, RP11-504E21.1, TEX13A, RP11-499P1.1, KRTAP4-8, RP11-448N11.1, RP5-1012F16.2, HTR3D, RP11-775E10.1, KRTAP16-1, RP11-81B23.1, RP11-746P2.6, RP11-58H15.3, OR8G7P, KRTAP3-4P, SNX33P1, CDY7P, SYF2P1, RP11-115A14.1, OR1E1, AGGF1P8, RPS23P5, PGAM1P9,
OR1F12P, MTCYBP27, IFNWP9, OR13C3, ODF4, RP11-30P21.2, OR5W1P, OR9A2, ADIG, SMARCE1P7, UBTFL2, RFPL3, RP11-751L19.1, RP11-296L22.7, IL3, RP11-211A18.2, OR5A1, AF238380.8, GHRHR, OR6C6, DMRT3, RP11-244B22.7, LRRC37A12P, KRTAP3-3, OR6U2P,
TTC39DP, CTC-479C5.6, OR4F4, MTND5P22, OFD1P18Y, OR3A3, OR10J4, PRNT, CTXN3, CDY1B, KCNJ18, RP11-115D7.3, RP11-715F10.6, AC009477.7, TBL1YP1, OR8J3, FABP5P13, ARL5AP1, RNASEH1P2, ZNF709, CTD-2144E22.11, ZSWIM5P2, RP1-290I10.2, DUX4L31, WBP2P1,
OR10J5, AC006366.3, GNAI2P2, MRM3P2, MTND4P1, GM2AP1, VN2R1P, RP11-703P11.1, FAM149B1P1, RP11-551G24.3, RP13-395E19.4, RP11-345K9.3, OR2W1, CDY18P, VN1R31P, RP11-552E4.2, RP11-561N12.8, MTCO1P52, CTB-14A14.1, CDRT15P5, ZNF619P1, OFD1P10Y, GOLGA8T, RP11-104H15.12, SALL4P5,
RP11-404G16.2, OR4G11P, CENPUP1, RP11-206P5.2, RP11-332P22.2, OR4D5, MUC22, MTND5P17, SERPINA13P, OR7H2P, CUBNP2, DUX4L46, DPRXP5, RP11-358N4.6, OFD1P4Y, RP11-366M4.6, AC009518.3, XXYAC-YM21GA2.1, OR5BB1P, OR5M2P, RP11-20D14.4, KLK9, CTD-2126E3.5, HSFY3P, CCDC54,
OR1E3, CTB-25J19.1, NPM1P28, MTCO3P11, RP11-638L3.4, OR52S1P, AC093850.1, CDC27P1, RP11-118H4.3, ZPBP, OR2M7, AC074117.13, OR4D11, ATP6V1G1P2, PIGPP2, RPL26P34, HMGB3P12, C11orf98P1, USP24P1, TGIF2P1, RP11-220H4.2, AP003385.2, PGLYRP4, OR10G1P, CTC-412M14.5,
GOLGA8Q, OR2B2, RP11-86K22.1, RP11-526I8.2, LL22NC03-123E1.5, APOBEC2, RP4-743O11.1, RP11-1109M24.15, OR2V1, SEPTIN14P1, RP11-702L6.1, TXNDC2, ACRV1, CTD-2545G14.2, RPSAP71, RP11-536C10.10, OR8S1, UBTFL1, FBXO39, GTF3AP5, RP11-154P18.2, OR11I1P, RP11-453D16.1, OR52N5, CTD-2122P11.1,
SPAG11A, GPR83, RP11-111G20.3, RPS3AP35, RP11-614F17.1, RP11-390G14.1, AC092570.4, RPS6P16, CTB-23I7.2, CDY19P, BTF3L4P3, NPS, RP11-444C12.1, DEFB112, ZFYVE9P2, TEKT5, AC006539.3, CTD-2312P21.1, OR4F17, KRTAP5-3, KASH5, ZNF736P5Y, MTATP6P20, EIF4EBP2P1, RP11-81A1.3

Transcription factor: FOXN4 (forkhead box N4)
